Cell type: Epithelial cells, Gland
Species: Mus musculus
Database: singleCellBase
Subtypes: Epithelial mesenchymal transition like cells; Luminal epithelial cells
Papers: Limiting Self-Renewal of the Basal Compartment by PKA Activation Induces Differentiation and Alters the Evolution of Mammary Tumors | Single-cell RNA-sequencing analysis of estrogenand endocrine-disrupting chemical-induced reorganization of Mouse mammary gland | Tissue-resident macrophages promote extracellular matrix homeostasis in the mammary gland stroma of nulliparous Mouse | Single-cell profiling of long noncoding RNAs and their cell lineage commitment roles via RNA-DNA-DNA triplex formation in mammary epithelium
Tissue: Gland

Markers, PMID 33120014 (4):
- Cldn6 (claudin 6)
- Sox4 (SRY (sex determining region Y)-box 4)
- Trim29 (tripartite motif-containing 29)
- Vim (vimentin)

Markers, PMID 31701034 (3):
- Epcam (epithelial cell adhesion molecule)
- Krt18 (keratin 18)
- Krt19 (keratin 19)

Markers, PMID 31701034 (3):
- Krt19 (keratin 19)
- Epcam (epithelial cell adhesion molecule)
- Krt18 (keratin 18)

Markers, PMID 32479261 (2):
- Krt18 (keratin 18)
- Prlr (prolactin receptor)

Markers, PMID 32930441 (4):
Cd24a, Itgb1, Krt14, Krt18
